NR4A2 (nuclear receptor subfamily 4 group A member 2)
Homo sapiens, ChEA3 tissue library, brain

Content: genes co-expressed with the factor in samples of this tissue

Co-expressed genes (300):
TMEM176A, MTCYBP29, CIRSR, WBP4, RAB27A, KLK13, ABCC5, RANP2, KLHL1, TH, ALDH1A1, STOM, SLC6A3, CHRNA4, SLC18A2, NTSR1, KCNJ6, FSD1L, ZNG1E, REEP1, TAFA3, EN1, RPL31P47, ZNF540, PDZD8,
CELF4, SSTR1, MFSD6, AC007390.4, GSG1L, SYNGR3, RP11-382B18.3, RDH12, AGTR1, TMEM255A, DNER, SV2C, HSPE1P9, CCL5, FAM43B, PALMD, DYNC1I1, DRD2, GOLGA6L7, LUC7L3, PLCXD2, SLC2A13, BDP1, SMIM10L2B, PDE4A,
EPHA8, ABCB9, CHRNB3, DEFB109D, ZNF649, DDC, RP11-108A14.2, PLEKHA5, RP11-404K5.2, SNCA, VAMP2, ELAVL2, PITX3, PID1, ANKRD29, CIMIP2C, CALN1, GALNTL6, SGSM1, KCND3, GLRA3, SMAD2, NEUROG2, NALF1, LRRC14B,
STXBP1, RETREG1, GUCY2D, PADI1, RET, DPP6, ASB5, RCAN2, CCDC85A, RP11-566K19.5, CPEB3, NDRG4, CDH8, DNAJC6, KLC1, CRYGFP, SNX10, WDR95P, PTPRO, OR7E28P, DNAH5, RSPO2, APBA1, AP3M2, SCART1,
PLEKHB2, RPSAP65, ANKRD34C, SCOC, MTND4P12, ATP2A3, CADPS, ATP6V0A1, OR51A5P, UCHL1, ZNF385D, VWC2, MAGI3, ATP6V1B2, RPS3AP22, PLCXD3, C5orf63, KIAA0319, GNAO1, KLHL29, MAPT, ZNF507, BUB3, SV2A, SLC35D3,
RAB3A, AC004019.10, ADGRA1, RSPO4, ACHE, RP11-486A14.1, CALY, NPTN, ATP6V0D1, ATP6V0B, B4GALT6, RNF11, WDR82, ARHGDIG, SYT4, AL022397.1, PABPC1P9, NAP1L2, CDIP1, OR7E55P, NME7, DISP2, PRKAR2B, NSF, RP11-546M4.1,
RHBDD2, PCDH17, CCDC186, SMIM10L2A, TBX4, RESP18, ABTB3, OR10A4, CNTN4, RP11-861E21.3, LL0XNC01-16G2.1, NAP1L5, ANKH, TBR1, ANK1, PTPRN, ENO2, TERF2IP, CELF2, RP11-201O14.1, THY1, SLC23A2, SGIP1, SEH1L, MAPK8IP2,
NRXN3, MAP1LC3B, FBXO44, HR, SNCG, SNAP91, GBE1, ATP8A2, SLITRK3, FBXO2, PPP1R11P1, CEND1, FOXA2, RTN1, CHRNB2, SEZ6L, RGS6, CELF6, EPDR1, SCN3B, RIMS2, PNMA8A, HNRNPA1P40, PIANP, MT-ND4L,
GTF2IP14, SRCIN1, GNG3, HLA-V, PCDH10, FLCN, NCAM1, OGDHL, ZNF19, BICD1, TBC1D9, PNMA8B, PPTC7, NDFIP1, ATP6V0E2, MT-ATP8, SCAMP5, SEPHS1P1, KIF3C, CHGB, TUBB2A, CDK14, YIPF4, ECE2, DNAJA4,
MYRIP, RAB3C, NSG2, GPD1L, CADM2, CEP126, PPM1J, ABCA5, IL36R, MAP1LC3A, PDE6H, SCG5, SLC7A4, SDR16C5, SDAD1P4, SYBU, PHYHIPL, STAT2, RTN4, GPI, PNMA3, MAST1, MAN2A2, ZFAND5, EN2,
KRT222, CACNA1B, LYSMD2, PITHD1, KCNQ3, ENTPD6, CDK5R2, NMNAT2, SYCP2, QDPR, TOM1L2, ADCY5, SCG2, SH3GL3, AP3B2, BASP1, GDPD5, ARK2N, PDIA2, SYT13, RUNDC3B, APBB1, SLC9A6, RUNDC3A, RALYL,
RNF144B, SH3BP5, TSBP1, TMEM130, CKMT1B, KNCN, RIC3, SYNGR1, GOLGA7B, TMEM179, ARFGEF3, PDXP, KAZN, OLFM3, PGR, KIF1A, MPPED1, CACNA2D1, SYT1, CAMK2B, HID1, DCAKD, ATP13A2, CHST1, PISD
